Set: rRNA processing (GO:0006364)
Species: Caenorhabditis elegans
Database: WormEnrichr library GO Biological Process GeneRIF
Set type: genes linked to the term through PubMed papers that mention both

Genes (13):
- fib-1 (rRNA 2'-O-methyltransferase fibrillarin)
- pro-2 (Nucleolar complex protein 2 homolog)
- cep-1 (Transcription factor cep-1)
- let-7 (ncRNA)
- skn-1 (BZIP domain-containing protein;Protein skinhead-1)
- nst-1 (Guanine nucleotide-binding protein-like 3 homolog)
- eri-1 (3'-5' exonuclease eri-1)
- wdr-46 (WD repeat-containing protein 46)
- ncl-1 (B box-type domain-containing protein;B-box type zinc finger protein ncl-1;RING-type E3 ubiquitin transferase)
- lin-35 (Retinoblastoma-like protein homolog lin-35)
- rbd-1 (RRM domain-containing protein)
- pro-1 (Pre-rRNA-processing protein pro-1)
- pro-3 (Protein SDA1 homolog)
